diffuse midline glioma, H3 K27-altered
Rattus norvegicus, Alliance of Genome Resources disease annotations

A histone mutated tumor that is characterized by loss of histone H3 p.K28me3 (K27me3) methylation and located throughout the midline structures of the central nervous system. Methylation loss may be due to p.K28M (K27M) mutation in one of the histone H3 isoforms (H3.1, H3.2, or H3.3), overexpression of EZHIP, or mutation of the EGFR gene.

Identifier: DOID:0080684
Parent terms: is a high grade glioma
Evidence codes: IEA electronic annotation

Associated genes (5):
- H3f3a (H3.3 histone A): implicated via orthology, IEA based on His3.3A (Dme)
- H3f3b (H3.3 histone B): implicated via orthology, IEA based on His3.3A (Dme)
- H3f3c (H3 histone, family 3C): implicated via orthology, IEA based on His3.3A (Dme)
- Vgll2 (vestigial-like family member 2): implicated via orthology, IEA based on vg (Dme)
- Vgll3 (vestigial-like family member 3): implicated via orthology, IEA based on vg (Dme)
